MP_ABNORMAL_LATENT_INHIBITION_OF_CONDITIONING_BEHAVIOR
Mus musculus, MSigDB 2026.2.Mm, Mammalian Phenotype Ontology

anomaly in the impairment in a conditioned response seen after repeated unpaired presentations of the conditioned stimulus prior to pairing it with the unconditioned stimulus

Exact source: MP:0006299

Members (6):
Stx1a, Slc6a1, Drd2, Pde10a, Grm5, Disc1
